TMEM63C (Homo sapiens): relations recorded in curated interaction databases

TMEM63C interacts with CCDC115 (BioGRID) [PMID 33961781]; CISD2 (BioGRID) [PMID 33961781]; DNAJC18 (BioGRID) [PMID 33961781]; ERG28 (BioGRID) [PMID 33961781]; FADS1 (BioGRID) [PMID 33961781]; FAM241A (BioGRID) [PMID 33961781]; GPR89A (BioGRID) [PMID 33961781]; GPR89B (BioGRID) [PMID 33961781]; HNRNPL (BioGRID) [PMID 28611215]; LCLAT1 (BioGRID) [PMID 33961781]; LGALS3 (BioGRID) [PMID 33961781]; MINDY1 (BioGRID) [PMID 33961781]; NDUFB8 (BioGRID) [PMID 33961781]; NPPA (BioGRID) [PMID 33961781]; OSBP (BioGRID) [PMID 33961781]; PIGH (BioGRID) [PMID 33961781]; PLD1 (BioGRID) [PMID 33961781]; RAB10 (BioGRID) [PMID 33961781]; RHBDD1 (BioGRID) [PMID 33961781]; RNF181 (BioGRID) [PMID 33961781]; RNFT1 (BioGRID) [PMID 33961781]; SARAF (BioGRID) [PMID 33961781]; SLC30A6 (BioGRID) [PMID 33961781]; SNX14 (BioGRID) [PMID 33961781]; STX7 (BioGRID) [PMID 33961781].
TMEM63C interacts with STX8 (BioGRID) [PMID 33961781]; TMEM199 (BioGRID) [PMID 33961781]; TMEM63A (BioGRID) [PMID 33961781]; TMEM63B (BioGRID) [PMID 33961781]; TMX2 (BioGRID) [PMID 33961781]; VAMP3 (BioGRID) [PMID 33961781]; YIPF3 (BioGRID) [PMID 33961781]; ZDHHC18 (BioGRID) [PMID 33961781]; ZNF787 (BioGRID) [PMID 33961781].